Organism: Homo sapiens
Source: miEAA, NPInter mature

microRNAs (23):
- hsa-miR-362-5p
- hsa-miR-370-3p
- hsa-miR-10a-3p
- hsa-miR-301a-3p
- hsa-miR-6088
- hsa-miR-143-3p
- hsa-miR-19b-1-5p
- hsa-miR-296-3p
- hsa-miR-10b-3p
- hsa-miR-199a-5p
- hsa-miR-138-2-3p
- hsa-miR-149-3p
- hsa-miR-92a-1-5p
- hsa-miR-6504-3p
- hsa-miR-199b-5p
- hsa-miR-188-3p
- hsa-miR-4770
- hsa-miR-6893-3p
- hsa-miR-152-3p
- hsa-miR-3064-3p
- hsa-miR-329-3p
- hsa-miR-125a-3p
- hsa-miR-187-3p

microRNA set: RP11-332H18.4
